Structure: intestinal mucosa
Species: Danio rerio
Database: Alliance of Genome Resources curated wild-type expression
Description: Multi-tissue structure of the intestine comprising of the intestinal epithelium and the intestinal lamina propria mucosa.
Identifier: ZFA:0005660
Parent terms: is a anatomical entity; is a multi-tissue structure; part of intestine
Child terms with annotated genes: intestinal epithelium (80); intestinal lamina propria mucosa (2)
Aspect: zebrafish anatomy

Genes expressed here (9):
- epas1a (endothelial PAS domain protein 1a): (Larval:Day 5, RNA in situ) PMID:37452633
- lepr (leptin receptor): (Adult, immunohistochemistry) PMID:28477448
- nr1d1 (nuclear receptor subfamily 1, group d, member 1): (Larval:Day 5, RNA in situ) PMID:37452633
- nr2f2 (nuclear receptor subfamily 2, group F, member 2): (Larval:Day 5, RNA in situ) PMID:37452633
- nr2f6b (nuclear receptor subfamily 2, group F, member 6b): (Larval:Day 5, RNA in situ) PMID:37452633
- pdx1 (pancreatic and duodenal homeobox 1): (Larval:Day 5, RNA in situ) PMID:37452633
- plagx (pleiomorphic adenoma gene X): (Larval:Day 5, RNA in situ) PMID:37452633
- raraa (retinoic acid receptor, alpha a): (Larval:Day 5, RNA in situ) PMID:37452633
- rxraa (retinoid X receptor, alpha a): (Larval:Day 5, RNA in situ) PMID:37452633

Further genes annotated to more specific terms (81):
agr1, ahctf1, ahr2, aldh8a1, alpi.1, amn, angptl4, ascl1a, axin2, cald1a, cdx1b, cftr, chs1, comta, cpo, cse1l, cubn, dab2, dld, dpt, duox, elp1, fabp2, fabp6, fanca,
fbl, fermt1, fgfr1a, fgfr2, fgfr4, foxp4, gamt, gars1, gata4, gata5, gata6, gpia, hspa4a, hspa4b, irx1a, irx1b, mapk7, mgaa, myca, myh11a, nkx2.2a, nod1, nod2, nrg1, olfm4.2,
opa3, osr2, pparg, prdm5, prmt1, pth1r, pycard, rnasel1, s100a1, sar1b, sec13, sec31a, slc2a2, slc34a2a, slc34a2b, slc3a1, slc6a8, slc7a9, sox2, sox9b, stra6l, tcf7, tcf7l1a, tcf7l2, tcn2,
tcnba, tjp1a, tpte, utp25, vil1, vwf
